infertility
Xenopus tropicalis, Alliance of Genome Resources disease annotations

A reduced or absent capacity to reproduce.

Identifier: DOID:5223
Synonyms: male and female infertility; reproductive sterility; sterility; sub-fertility; subfertility
Parent terms: is a female reproductive system disease; is a male reproductive system disease
Child terms with annotated genes: male infertility (169)
Evidence codes: IEA electronic annotation

Associated genes (23):
- atm (ATM serine/threonine kinase): implicated via orthology, IEA based on Atm (Rno)
- brca2 (BRCA2, DNA repair associated): implicated via orthology, IEA based on Brca2 (Rno)
- cdc23 (cell division cycle 23): implicated via orthology, IEA based on Cdc23 (Mmu)
- cdkn1b (cyclin-dependent kinase inhibitor 1B (p27, Kip1)): implicated via orthology, IEA based on Cdkn1b (Rno)
- csf1r (colony stimulating factor 1 receptor): implicated via orthology, IEA based on Csf1r (Rno)
- esr1 (estrogen receptor 1): implicated via orthology, IEA based on Esr1 (Rno)
- esr2 (estrogen receptor 2): implicated via orthology, IEA based on Esr2 (Rno)
- gcm2 (glial cells missing homolog 2): implicated via orthology, IEA based on gcm (Dme)
- gstm1 (glutathione S-transferase mu 1): implicated via orthology, IEA based on GSTM1 (Hsa)
- hsp90ab1 (heat shock protein 90kDa alpha family class B member 1): implicated via orthology, IEA based on HSP90AB1 (Hsa)
- hspa5 (heat shock protein family A (Hsp70) member 5): implicated via orthology, IEA based on HSPA5 (Hsa)
- lefty1 (left-right determination factor 1): marker via orthology, IEA based on LEFTY2 (Hsa)
- LOC100491706 (NACHT, LRR and PYD domains-containing protein 14): implicated via orthology, IEA based on NLRP7 (Hsa)
- LOC108644478 (NACHT, LRR and PYD domains-containing protein 14): implicated via orthology, IEA based on NLRP7 (Hsa)
- mei1 (meiotic double-stranded break formation protein 1): implicated via orthology, IEA based on MEI1 (Hsa)
- mettl3 (methyltransferase 3, N6-adenosine-methyltransferase complex catalytic subunit): implicated via orthology, IEA based on mettl3 (Dre)
- mos (MOS proto-oncogene, serine/threonine kinase): implicated via orthology, IEA based on MOS (Hsa)
- nlrp12 (NACHT, LRR and PYD domains-containing protein 12): implicated via orthology, IEA based on NLRP7 (Hsa)
- pabpc1l (poly(A) binding protein, cytoplasmic 1-like): implicated via orthology, IEA based on PABPC1L (Hsa)
- proc (protein C, inactivator of coagulation factors Va and VIIIa): implicated via orthology, IEA based on PROC (Hsa)
- trip13 (thyroid hormone receptor interactor 13): implicated via orthology, IEA based on PCH2 (Sce)
- tuba1c (tubulin alpha 1c): implicated via orthology, IEA based on TUBA1C (Hsa)
- tuba4a (tubulin alpha 4a): implicated via orthology, IEA based on TUBA4A (Hsa)

Further genes annotated to more specific terms (168):
fshb septin12 cfap65 srsf6 brdt adgrg2 cdc42bpg dnali1 ak7 LOC116411577 cep112 gopc cfap58 arl2bp septin4 ccdc34 catip cfap47 hsp90b1 syce1 mlx LOC100490933 scaper zswim7 tdrkh
zpbp2 cfap70 ercc1 esrrg cfap54 LOC116411715 tex14 terb2 nupr1 cfap43 cfap69 LOC108647852 ndst4 poc1b LOC101733280 slc6a14.2 mov10l1 dmpk dpy19l1 dynlt2b dzip1 fas cftr ptprd ak9
zmynd15 mast4 acr.2 drc1 LOC100498068 ptprf terb1 spag17 ift74 cfap45 dmrt2 tsga10 cldn2 yipf5 tekt3 LOC100487305 spef2 tdrd9 cnot7 klhl10 esrra cdc42bpb adamts16 tex15 ndst3
rbbp4 yipf7 taf7L cdc42bpa cdc34 cfap206 bscl2 atg4d LOC100497910 acr.4 esrrb rbbp7 ppp2r3c fkbp6 fancm usp9x pmfbp1 cfap44 qrich2 scnn1a kit ccdc163 agfg1 wdr19 xrcc2
rnf114 XB5723326 ttc29 rnf212 tex11 dnah2 meiob six6os1 nanos1 dmc1 cfap251 LOC100487784 dnaaf5 armc2 XB5868338 LOC100495973 hnrnpl ppp4c ccdc62 ndst1 stk33 taf4b drc5 XB5892359 mns1
cfap91 aurkb lrrc23 stag3 ddx3x spata20 gpx3 msh4 ube2g1 cfap61 sycp3 spink2 ttc21a mthfr ccdc146 msh5 rpl10 bckdk slc6a14 ndst2 dnhd1 dnah10 smad1 gcna cfap57
spata22 pdha1 ube2r2 cfap52 m1ap nr5a1 fbxo43 znf622 isyna1 sycp2 LOC100497408 dnah1 esrrgr shoc1 dnah12 kash5 cenpa ccdc157
